Organism: Homo sapiens
Source: GenCC gene-disease validity submissions

Genes (1):
- FTL (ferritin light chain): supportive (autosomal dominant, Orphanet) PMID:19176363

Disease: genetic hyperferritinemia without iron overload
Identifier: MONDO:0016788
